GO term: ligand-independent adenylate cyclase-activating G protein-coupled receptor signaling pathway
Species: Mus musculus
Database: Gene Ontology annotations
Description: A G protein-coupled receptor signaling pathway in which the receptor constitutively activates adenylate cyclase, without binding to an agonist.
Identifier: GO:0038035
Parent terms: is a adenylate cyclase-activating G protein-coupled receptor signaling pathway; is a signal transduction in absence of ligand
Aspect: biological process
Evidence codes: IBA biological aspect of ancestor; IEA electronic annotation; ISO sequence orthology; ISS sequence or structural similarity

Genes annotated directly (2):
- Gpr61 (G protein-coupled receptor 61): involved in, ISS; IBA; IEA; ISO
- Gpr62 (G protein-coupled receptor 62): involved in, ISS; IBA; IEA; ISO
